Organism: Homo sapiens
Source: Enrichr library Reactome 2022
Set type: genes taking part in a curated pathway
Resource: https://reactome.org/download-data

Genes (53):
TPRN RIPOR2 KCNMA1 TMC1 ATP2B4 EPS8L2 CASK CIB2 XIRP2 EPS8 MYH9 RDX ESPN WHRN CHRNA10 TWF1 TMIE TMC2 TWF2 MSN KCNN2 MYO15A STRC KCNMB1 GSN
PCDH15 MYO1E OTOG OTOGL KCNQ4 EZR MYO3A SPTBN1 USH1G TRIOBP CDH23 LHFPL5 SLC26A5 EPB41L3 GRXCR1 PJVK MYO3B PLS1 ESPNL KIF20B CHRNA9 MYO7A SPTAN1 CLIC5 GRXCR2
USH1C FSCN2 EPB41L1

Set: Sensory Processing Of Sound By Outer Hair Cells Of Cochlea R-HSA-9662361
